GO term: positive regulation of monocyte extravasation
Species: Mus musculus
Database: Gene Ontology annotations
Description: Any process that activates or increases the frequency, rate or extent of monocyte extravasation.
Identifier: GO:2000439
Parent terms: is a positive regulation of cellular extravasation; is a positive regulation of mononuclear cell migration; is a regulation of monocyte extravasation
Regulates: positively regulates monocyte extravasation
Aspect: biological process
Evidence codes: IEA electronic annotation; IMP mutant phenotype; ISO sequence orthology

Genes annotated directly (5):
- Ager (advanced glycosylation end product-specific receptor): involved in, IEA; ISO
- Ccr2 (C-C motif chemokine receptor 2): involved in, IMP PMID:14566334
- Cd47 (CD47 antigen (Rh-related antigen, integrin-associated signal transducer)): involved in, ISO
- Jam3 (junction adhesion molecule 3): acts upstream of or within, ISO
- Pdgfd (platelet-derived growth factor, D polypeptide): involved in, ISO; IEA
